GO term: bounding membrane of organelle
Species: Danio rerio
Database: Gene Ontology annotations
Description: The lipid bilayer that forms the outer-most layer of an organelle.
Identifier: GO:0098588
Parent terms: is a organelle membrane
Child terms with annotated genes: Golgi membrane (319); vacuolar membrane (191); endosome membrane (253); transport vesicle membrane (107); Golgi-associated vesicle membrane (16); coated vesicle membrane (52); endocytic vesicle membrane (27); secretory granule membrane (21); rough endoplasmic reticulum membrane (14); smooth endoplasmic reticulum membrane (1); microbody membrane (27); organelle outer membrane (96); sarcoplasmic reticulum membrane (22); cis-Golgi network membrane (1); endoplasmic reticulum-Golgi intermediate compartment membrane (21); ciliary membrane (26); pigment granule membrane (7); omegasome membrane (1)
Aspect: cellular component
Further genes annotated only to more specific terms: 931
Evidence codes: IEA electronic annotation

Genes annotated directly: located in, IEA (15):
- atp6ap1a (ATPase H+ transporting accessory protein 1a)
- atp6ap1b (ATPase H+ transporting accessory protein 1b)
- atp6ap1la (ATPase H+ transporting accessory protein 1 like a)
- atp6ap1lb (ATPase H+ transporting accessory protein 1 like b)
- atp6ap2 (ATPase H+ transporting accessory protein 2)
- atp6v0ca (ATPase H+ transporting V0 subunit ca)
- copg2 (coat protein complex I subunit gamma 2)
- cracr2aa (calcium release activated channel regulator 2Aa)
- cracr2ab (calcium release activated channel regulator 2Ab)
- rap2aa (RAP2A, member of RAS oncogene family a)
- rap2ab (RAP2A, member of RAS oncogene family b)
- tecpr1a (tectonin beta-propeller repeat containing 1a)
- tecpr1b (tectonin beta-propeller repeat containing 1b)
- tyrp1a (tyrosinase-related protein 1a)
- vti1a (vesicle transport through interaction with t-SNAREs 1A)
